Phenotype: branched elongated multinucleate aseptate vegetative cell
Species: Schizosaccharomyces pombe
Database: PomBase single-locus phenotype annotations
Description: A cell morphology phenotype in which vegetative a cell is branched, elongated, has no septum, and contains more than one nucleus.
Identifier: FYPO:0002050
Synonyms: branched elongated multinucleate aseptate cell during vegetative growth
Parent terms: is a branched, elongated cell; is a elongated multinucleate aseptate vegetative cell

Genes whose perturbation gives this phenotype (3):
- nuc2 (anaphase-promoting complex TPR lobe subcomplex subunit Apc3): nuc2+ (wild_type, Overexpression, microscopy) PMID:7622618
- pkd2 (plasma membrane TRP-like calcium ion channel Pkd2): pkd2+ (wild_type, Overexpression, microscopy) PMID:15537393
- cdc15 (F-BAR domain protein Cdc15): cdc15-core4A,tip-4A (amino_acid_mutation, Not assayed or wild type, microscopy) PMID:26702831
